# Human adenovirus 12 fiber protein

Organism: Homo sapiens
Source: Enrichr library Virus-Host PPI P-HIPSTer 2020
Set type: human proteins that interact, or are predicted to interact, with a virus or viral protein
Resource: http://phipster.org/

Genes (54):
AP2A1, APP, ARRB2, ATM, B2M, BAG3, BARD1, BCAN, BRCA1, BTNL10P, BTNL2, BTNL8, BTNL9, CADM2, CD274, CDKN2A, CLMP, CRTAM, CXADR, ERMAP, FN1, GRB2, HAPLN4, HAVCR2, HEPACAM,
ICOSLG, IGSF8, ILK, LILRB1, LILRB2, LRIG1, NECTIN1, NECTIN3, NECTIN4, NFKB1, NOTCH1, SFN, SLAMF7, SRC, STAT1, STAT3, TIGIT, TTN, VCAM1, VHL, VSIG4, VSIG8, VTCN1, YWHAB, YWHAE,
YWHAG, YWHAH, YWHAQ, YWHAZ
